GO term: negative regulation of reactive oxygen species biosynthetic process
Species: Bos taurus
Database: Gene Ontology annotations
Description: Any process that stops, prevents or reduces the frequency, rate or extent of reactive oxygen species biosynthetic process.
Identifier: GO:1903427
Synonyms: down regulation of reactive oxygen species anabolism; down regulation of reactive oxygen species biosynthesis; down regulation of reactive oxygen species biosynthetic process; down regulation of reactive oxygen species formation; down regulation of reactive oxygen species synthesis; down-regulation of reactive oxygen species anabolism
Parent terms: is a negative regulation of biosynthetic process; is a regulation of reactive oxygen species biosynthetic process; is a negative regulation of reactive oxygen species metabolic process
Regulates: negatively regulates reactive oxygen species biosynthetic process
Aspect: biological process
Evidence codes: IEA electronic annotation; ISS sequence or structural similarity

Genes annotated directly (1):
- PARK7 (Parkinsonism associated deglycase): involved in, ISS; IEA

Genes annotated directly: involved in, IEA (4):
COXFA4L2, ABCD2, RHOA, HIF1A
